Muscle Cramp
Homo sapiens, Harmonizome dataset DisGeNET Gene-Phenotype Associations

Link: https://www.disgenet.org/browser/0/1/0/C0026821
Set type: phenotype
Association: gene-phenotype associations curated from genetic association studies
Measurement: genetic association by data aggregation from genome-wide association and other genetic association studies

Genes (26):
- SNURF (SNRPN upstream open reading frame)
- SMN2 (survival of motor neuron 2, centromeric)
- LMNA (lamin A/C)
- DMD (dystrophin)
- SLC25A20 (solute carrier family 25 member 20)
- HSPB1 (heat shock protein family B (small) member 1)
- STMN1 (stathmin 1)
- MPZ (myelin protein zero)
- RYR1 (ryanodine receptor 1)
- CXCL5 (C-X-C motif chemokine ligand 5)
- ORAI1 (ORAI calcium release-activated calcium modulator 1)
- SLCO1B1 (solute carrier organic anion transporter family member 1B1)
- SMN1 (survival of motor neuron 1, telomeric)
- CXCL2 (C-X-C motif chemokine ligand 2)
- SNRPN (small nuclear ribonucleoprotein polypeptide N)
- BCHE (butyrylcholinesterase)
- LHB (luteinizing hormone subunit beta)
- CAV3 (caveolin 3)
- VHL (von Hippel-Lindau tumor suppressor)
- ANO5 (anoctamin 5)
- MUC2 (mucin 2, oligomeric mucus/gel-forming)
- ALB (albumin)
- BEST1 (bestrophin 1)
- COL4A1 (collagen type IV alpha 1 chain)
- ATP2A1 (ATPase sarcoplasmic/endoplasmic reticulum Ca2+ transporting 1)
- STIM1 (stromal interaction molecule 1)
